GO term: 5'-deoxyribose-5-phosphate lyase activity
Species: Schizosaccharomyces pombe
Database: Gene Ontology annotations
Description: Catalysis of the reaction: a 5'-end 2'-deoxyribose-2'-deoxyribonucleotide-DNA = (2E,4S)-4-hydroxypenten-2-al-5-phosphate + a 5'-end 5'-phospho-2'-deoxyribonucleoside-DNA + H+.
Identifier: GO:0051575
Synonyms: 5'-deoxyribose phosphate activity
Parent terms: is a carbon-oxygen lyase activity; is a catalytic activity, acting on DNA
Aspect: molecular function
Evidence codes: IDA direct assay

Genes annotated directly (1):
- pol4 (DNA polymerase X family): enables, IDA PMID:16120966
